TBX22 (T-box transcription factor 22)
Homo sapiens, ChEA3 tissue library, lung

Content: genes co-expressed with the factor in samples of this tissue

Co-expressed genes (300):
NDUFB8P1 BANF2 DUX4L32 CFHR2 SPMIP2 ZNF33CP DEFB118 DPRXP5 RCC2P5 TEDDM2P RP11-864N7.1 MTND6P20 RP11-179H18.8 CRYGEP RP11-138H8.4 AC107399.1 RP11-928F19.3 RP11-191A15.4 AC010141.1 ODF4 CTD-2089O24.2 RP11-515C16.1 OR2L3 RP3-384D21.2 AGXT2
RP11-528A10.1 RP11-19P22.6 RP11-275N1.3 RNASE12 APOOP3 RP11-379K17.2 AC087163.3 OCM2 RP11-31K23.1 RP11-376N17.4 TAF9P1 TAF9P2 RP1-321E8.4 RP11-252O18.2 RP11-787D11.1 BMI1P1 FGFR3P6 OR13C2 UBE3AP2 RP11-118B18.3 RP11-467J12.2 RP11-790I12.3 RP1-107N3.1 OR4F1P RP11-66C24.1
RPSAP42 RP11-164C12.1 BSPH1 AC092106.1 RP11-5O23.1 SLC9B1P3 RP11-747H12.3 RP3-358H7.1 SIGLEC31P RP11-63K6.5 OR4C12 OPN5 MESTP4 RP11-793H4.1 GEMIN2P1 RFKP2 KRTAP10-8 IFNA12P DGAT2L7P AC104389.31 IGHVIII-20-2 CTD-3107M8.1 RP6-166C19.22 UGT2A3P7 ICE2P1
MTND5P40 AC009518.3 RCC2P2 RP5-1033H2.1 RAB28P4 OR5AL2P AF238380.8 RP11-321E2.12 RP1-196A12.1 SSR1P1 DEFT1P AC104698.2 AC007559.1 TAAR5 IGHVII-74-1 ZC2HC1B ARL2BPP1 AC024082.3 KRTAP10-1 RP1-50A13.1 RPL22P18 RP11-1396O13.14 RP11-810P12.6 BORCS8P1 AC006070.12
RP11-415H23.4 RP11-212D3.2 AC002523.1 PCNAP4 RP11-1109M24.12 CTD-2267D19.7 RP11-312A15.1 RPL7L1P8 MRPS16P2 RP11-524L6.4 OR51B6 RP11-295P22.4 RP11-266L9.3 SLC25A31 HNRNPRP2 RP11-748L13.7 AC009518.2 PRDX2P2 RP11-109G23.1 AC064853.3 GU182357.5 RP3-477O4.5 RP11-669M2.2 ELL2P2 RPL26P20
MTND5P4 TARDBPP1 RP11-758G22.1 PRAMEF18 TRIM64FP BNIP3P30 RP4-792G4.3 PDCL2P2 RPL23AP12 ECM1P1 PRMT5P1 MAP1LC3BP1 TNP1 DEFA8P DEFA1B FAM204CP CCND3P2 RP11-795A2.3 RP11-96C23.12 NCAPGP1 HMGB3P27 RP11-68D16.1 RP11-18B16.1 ME2P1 RP11-278J20.2
RP11-486O13.5 DEFA3 TLR12P OR5BL1P RP11-211N8.6 OSTCP6 DEFA4 APOL5 RP11-98H4.1 RP11-111F5.6 OR10T2 RP11-640N20.9 CUBNP3 TENT5D METTL21C OR4A17P DEFB108B RP11-5N11.1 CH507-154B10.3 RFPL4AL1 GNPATP RPS26P30 SPMIP9 NLRP9 TRIM42
RP1-315G1.1 DEFA1 RPSAP73 OFD1P2Y RPSAP13 FAM170A GS1-466O4.3 C9orf57 RP11-170L3.7 RP11-101E5.2 HSPD1P8 BNIP3P19 TULP3P1 NTAN1P3 CCNQP1 RP11-756P10.1 RP11-428O23.1 WDR64 BNIP3P26 RP11-706O15.8 RP11-206P5.1 GUCA1C OR10AD1 HBM RP3-364H10.1
RP11-211A18.2 NOTCH2P1 DDX39AP1 OR2M1P DUX4L45 AMHR2 MYLKP1 RP11-571E6.4 OR4C50P SNRPCP6 RP11-348M3.2 PRNT BNIP3P36 RP11-159H20.3 MCHR1 PSMC1P10 CA1 RPS27P22 VN1R93P RP11-498E11.2 GEMIN2P2 SIGLECL1 E2F6P1 AC138517.4 AC093106.6
RPSAP7 OCSTAMP BNIP3P8 AC009474.1 RBM48P1 ATP5MFP6 PRSS54 RP11-793H13.12 MTND5P29 RP11-548N1.1 RPL5P16 RPEP4 SLC2A7 RPL7P39 BNIP3P38 METTL15P3 CTD-3066C23.1 RPL29P30 HSPA8P16 DAQB-143M3.10 OSBPL9P1 C2orf69P1 RBM22P12 RP13-362E11.3 RP11-574K11.27
UBE2V2P3 GCNT1P4 OR10J2P OR7E122P OR7E22P ADAM18 RP11-430C7.2 OR51AB1P DSG4 RPL34P23 MROH2B RPL23AP71 PNPT1P2 RP11-588F10.1 GRXCR1 RP11-90P5.1 BNIP3P13 RP4-614C10.4 CCDC63 RP11-317F20.2 MS4A3 RP11-397E7.4 RAB41 RP11-641A6.8 PVALB
DDX55P1 OR6K5P FRG2JP RP11-428P16.3 CLRN2 NPIPB1P RP11-416K24.1 RP11-366M4.8 CTD-2278I10.6 RP11-25J3.2 RPL23AP67 GJA10 CTSG VN1R9P RP11-46H11.2 ST13P3 NF1P5 RP11-813B8.1 HNRNPA1P50 AHSP ARL6IP1P2 OR4K12P MRGPRX1 OR7E41P HEMGN
